Structure: ABarpaapaa
Species: Caenorhabditis elegans
Database: WormBase anatomy annotations
Description: Embryonic cell of pedigree ABarpaapaa, precursor of hyp6 syncytium.
Identifier: WBbt:0006119
Parent terms: is a embryonic cell

Genes expressed here (4):
- nhr-2 (Nuclear hormone receptor family member nhr-2): uncertain, WBPaper00002779
- hcp-3 (Histone H3-like centromeric protein hcp-3): uncertain, WBPaper00005281
- elt-6 (Transcription factor elt-6): WBPaper00004833
- egl-18 (Putative transcription factor egl-18): WBPaper00004833

Genes expressed here: WBPaper00040986 (10):
C25D7.10 ceh-21 ceh-41 elt-1 lin-26 pha-4 rbm-26 saeg-2 unc-130 zip-8
